Nager acrofacial dysostosis
Danio rerio, Alliance of Genome Resources disease annotations

An acrofacial dysostosis characterized by underdeveloped cheek bones, very small lower jaw, cleft palate, defects in the middle ear, absent eyelashes, and a notch in the lower eyelids called a coloboma, in children.

Identifier: DOID:5768
Synonyms: acrofacial dysostosis 1, Nager type; Acrofacial Dysostosis, Nager Type; AFD; AFD1; AFD, Nager type; Mandibulofacial dysostosis, Treacher Collins type, with limb anomalies
Parent terms: is a acrofacial dysostosis; is a Mandibulofacial Dysostosis
Evidence codes: IEA electronic annotation

Associated genes (1):
- sf3b4 (splicing factor 3b, subunit 4): implicated via orthology, IEA based on SF3B4 (Hsa)
